# Primary Cutaneous Mucinous Carcinoma

Organism: Homo sapiens
Source: DisGeNET, all sources
Class: Neoplastic Process

Score below 0.1, mostly text-mined (8):
- PLIN2 (perilipin 2)
- AR (androgen receptor)
- ESR1 (estrogen receptor 1)
- MYB (MYB proto-oncogene, transcription factor)
- PGR (progesterone receptor)
- PIP (prolactin induced protein)
- MOK (MOK protein kinase)
- OCLN (occludin)

UMLS: C1879641
